Organism: Schizosaccharomyces pombe
Source: Gene Ontology annotations
Aspect: molecular function
Evidence codes: IBA biological aspect of ancestor; IEA electronic annotation; ISS sequence or structural similarity

Genes annotated directly (1):
- hem2: enables, IEA; ISS; IBA

GO term: porphobilinogen synthase activity
Catalysis of the reaction: 2 5-aminolevulinate = 2 H2O + H+ + porphobilinogen.
Identifier: GO:0004655
Synonyms: aminolevulinate dehydratase activity; delta-aminolevulinic acid dehydratase activity
Parent terms: is a hydro-lyase activity
